Organism: Xenopus tropicalis
Source: Gene Ontology annotations
Aspect: biological process
Evidence codes: IBA biological aspect of ancestor

Genes annotated directly (3):
- wasf1 (WASP family member 1): involved in, IBA
- wasf3 (WAS protein family member 3): involved in, IBA
- wasf2 (WAS protein family member 2): involved in, IBA

GO term: positive regulation of Arp2/3 complex-mediated actin nucleation
Any process that activates or increases the frequency, rate or extent of Arp2/3 complex-mediated actin nucleation.
Identifier: GO:2000601
Synonyms: positive regulation of actin filament branch nucleation; positive regulation of branched actin filament nucleation
Parent terms: is a regulation of Arp2/3 complex-mediated actin nucleation; is a positive regulation of actin nucleation
Regulates: positively regulates Arp2/3 complex-mediated actin nucleation
